Organism: Xenopus laevis
Source: Gene Ontology annotations
Aspect: molecular function
Evidence codes: IEA electronic annotation

Genes annotated directly (1):
- th.S: enables, IEA

GO term: tyrosine 3-monooxygenase activity
Catalysis of the reaction: L-tyrosine + tetrahydrobiopterin + O2 = 3,4-dihydroxy-L-phenylalanine + 4-alpha-hydroxytetrahydrobiopterin + H2O.
Identifier: GO:0004511
Synonyms: tyrosine 3-hydroxylase activity; tyrosine hydroxylase activity
Parent terms: is a oxidoreductase activity, acting on paired donors, with incorporation or reduction of molecular oxygen, reduced pteridine as one donor, and incorporation of one atom of oxygen
